Carotid Arteries
Homo sapiens, Harmonizome dataset dbGAP Gene-Trait Associations

A key artery located in the front of the neck that carries blood from the heart to the brain. Cholesterol plaques on the inner wall of the carotid artery can lead to stroke. (BRENDA Tissue and Enzyme Source Ontology, BTO_0000168)

Set type: trait
Association: gene-trait associations curated from genetic association studies
Measurement: genetic association by data aggregation from genome-wide association and other genetic association studies

Genes (11):
- TANC1 (tetratricopeptide repeat, ankyrin repeat and coiled-coil containing 1)
- SPARCL1 (SPARC like 1)
- CACNA2D1 (calcium voltage-gated channel auxiliary subunit alpha2delta 1)
- ZNF385D (zinc finger protein 385D)
- NCOA2 (nuclear receptor coactivator 2)
- ADGRL3 (adhesion G protein-coupled receptor L3)
- ASCC3 (activating signal cointegrator 1 complex subunit 3)
- DNAAF4 (dynein axonemal assembly factor 4)
- MIPEP (mitochondrial intermediate peptidase)
- ARHGAP20 (Rho GTPase activating protein 20)
- LRRTM4 (leucine rich repeat transmembrane neuronal 4)
